Gene list: Respiratory Insufficiency
Species: Homo sapiens
Database: Harmonizome dataset CTD Gene-Disease Associations
Description: Failure to adequately provide oxygen to cells of the body and to remove excess carbon dioxide. (Human Phenotype Ontology, HP_0002093)
Link: http://ctdbase.org/detail.go?type=disease&acc=MESH:D012131
Set type: disease
Association: gene-disease associations by manual literature curation
Measurement: association by literature curation

Genes (593):
PLAT, FBLN5, CACNA1S, PDYN, TRH, MECP2, SLC23A1, MAPT, IFT80, IGF1R, MGME1, SLC22A2, CYP3A4, CASP3, FOS, TNF, BAX, POMC, IL1B, KCNH2, MAPK1, IL6, JUN, MAPK3, OPRK1,
BCL2, OPRM1, REN, CAT, CXCL8, EGR1, CREB1, CRH, CCL2, ABCB1, NOS2, PRL, NPY, CYP1A2, ODC1, FAS, BDNF, CASP9, S100A9, OPRD1, IL1A, IFNG, PENK, ICAM1, HMOX1,
NFKB1, CYP2D6, IL4, IL10, AKT1, TP53, MPO, BNIP3, PER1, GAD1, MYC, GABRA4, HTR3A, RELA, CDKN1A, TGFB1, INHBE, AVP, LPL, NUPR1, CES2, AGT, CYCS, GABRA1, CCL3,
CHRNA4, ALB, G6PD, ABCC3, SOD2, IL2, GABRG2, NR3C1, ABCC4, SLC22A1, CYP2E1, DUSP1, SLC2A3, EDNRB, COMT, MAOA, CYP1A1, TNFRSF1A, GSK3B, CXCL1, CAMK2A, HMGCS1, JUNB, NFKBIA, SLC22A5,
S100A8, NPPA, ENC1, ABCB11, ATF3, COL1A1, VCAM1, VEGFA, TEX261, CASP8, TAGLN, CNR1, TAT, NGF, GABRB1, CASP7, DRD2, SLC22A3, PTGS2, UCP2, GABRB3, PRKCE, ADRA1B, SREBF1, ADRB1,
DDIT3, ADRA2B, CYP2C9, PPARGC1A, MMP9, INS, GFAP, ALDH1A1, GPX1, CREM, FOXO1, TH, HSPD1, LHB, GRIN2A, RAMP2, LZTFL1, RASGRF1, ACHE, GCLC, CAMK4, FOSB, PGD, GNAS, SGK1,
SLC2A1, F3, CHRNB2, TRAF2, BTG2, CDC25A, PPP1R1B, GABBR1, DEPP1, IGF1, GRIA2, GJB1, FASLG, BCHE, HTR2C, CCND1, GNAI2, MCL1, CX3CL1, BCL2L1, GAMT, HTRA1, TNFRSF10B, PKM, PRKCD,
APAF1, CCL5, KRT18, CYBB, ABCG2, ECHS1, NR1I2, APP, FABP1, NOS1, ASNS, NTRK2, SLC1A2, PYGL, RRM2, RAPGEF4, ETS2, MAPK8, ALDOA, STAT3, TIMP1, RORA, CALCA, PPP3CA, RND3,
HPGD, TGFB2, DRD1, LBP, CCNA2, ACSL6, OTC, NFKBIE, KPNA2, GADD45A, HIGD1A, SNCA, MMP13, UBC, UQCR11, DNASE1, SNTG2, PLEKHG1, CCR5, TUBB, NBN, CTSL, H2AX, CTSB, CYP2C19,
TLR4, HSPA5, PHYH, PDLIM7, PLCB1, ADORA1, EGR2, CPT1A, UCP1, CLU, SOD1, ADRB3, MME, CCK, CD14, FMO2, CALD1, CD44, DTX4, DDIT4, FOSL2, GAD2, TUBA4A, EGFR, ZMYND8,
MMP2, CEBPD, NR1D1, LDHB, CCKBR, CLEC2D, ATP2A2, PER2, SRM, CP, MARCKS, CDC42EP3, WIPI1, CA2, PRKCB, BAG3, TNFRSF11B, ITGB1, IL13, PLCXD1, JAK1, UBE2I, GSR, GDPD3, CPN1,
MAP7, TAC1, ID3, HSPB1, ACO2, LEP, SERPINB1, ASAH1, AVPR1A, POR, SLC8A1, SPP1, TSPO, ADRB2, CYP1B1, DBH, CD47, GCK, AP1S1, NTSR1, MAG, CCL4, HOMER1, CFLAR, PTGS1,
AK4, EDN1, KRT8, PDE4B, NEFH, ANXA1, GPD2, RTN4, RBL1, BHLHE40, TSC22D3, COL3A1, LIN7C, KCNK1, SLCO3A1, PARP1, CYP2B6, VNN1, CIRBP, MSMO1, HSPA8, CCN2, PPARA, EIF2AK3, FN1,
MAPK14, BMF, CCNB1, NT5E, SUMF1, TTR, FMO1, MBP, INHBA, ASL, OPRL1, CCND2, XBP1, MMP14, ABCC2, ACSS2, TRHR, HPCA, DENND2B, GJA1, FKBP5, LEPR, MKNK2, POU2F1, RGS4,
ERRFI1, CD74, FGF2, C1QTNF12, ID2, SLC22A6, VWF, GRK5, HPN, C3, TFRC, GAST, PTGDS, SERINC3, GAL, GABRB2, UGCG, NR0B2, KLF6, S100A10, LAMB1, GRIA1, HERPUD1, ARC, PCF11,
PRODH, KCNN2, SHMT1, CHORDC1, SERPINE1, RXRG, LGALS3, HSP90AA1, TP53INP1, DCXR, PDIA6, MT1X, PLLP, SMARCC1, SEMA4D, SIVA1, ALDOC, ADRA2A, SLC22A7, DNMT3B, GABRA2, PIGA, PVALB, GAS1, CTNNB1,
CALR, HSD11B1, CASP1, MAFF, PATJ, TNFAIP8, MAOB, SLC14A2, RGS8, KCNAB1, DOCK9, TLCD1, CLDN1, HTR1A, OGT, BACH1, PLSCR1, MCM4, P4HA1, USP2, ANXA2, BBC3, MT1A, ADM, CCNE1,
UCHL1, CDKN2C, DPP4, NR3C2, ENTPD3, PLXNB2, GUCY1B1, NINJ1, AOC1, AHCY, LMCD1, FAT1, TMEM97, SCD, MCM5, FST, MYH7, FABP5, KYNU, ACTG2, BCL2L11, MAP2K2, TENT5C, LRPAP1, LDLR,
NUCB2, VLDLR, SS18L2, U2SURP, PRELID3B, ARHGAP5, TUBA8, LGR5, GNAT1, CCN1, PPARGC1B, CPE, CIDEA, CAMK2B, CCNG2, CYP26A1, ITGAM, TXNIP, KLF9, THRSP, ATP1A1, GRIN2C, SFTPB, BACE1, GEM,
TNFSF9, TGM1, PKIB, EFHD2, IGFBP2, CRP, FSHB, BMAL1, DUSP10, NFIA, CBLN1, S100A4, SNAPC5, GSTP1, PPP1R15A, RBMX, WNK1, TUFT1, TRA2A, TJP3, ENPP2, HGD, ACOT4, SLC2A4, SLC22A4,
GPX3, CHEK2, HMGB2, ADORA2A, HES1, KLF4, GRIA3, RELN, CALCRL, NAB1, NOS3, IL2RA, MCF2L, EIF4EBP1, EFNA2, PNPLA2, ARRDC3, CDC6, CD36, RB1, GABRD, GAPDH, INA, PLP1, AACS,
UGT1A1, S100A11, DNAJB9, IFRD1, LSS, HRH1, CRYAB, PHLDA2, PHLDA3, CACNA1I, NUDT4, HNRNPR, NCEH1, PCK1, RNF152, NOL6, AFMID, ATG4B, UGT2B17, DBP, CES1, CEACAM1, ACADM, SLC26A4, PPRC1,
MBD1, PLXNA2, PTPN3, HLF, FGF21, E2F1, CHRM1, ABCC1, LAMC2, CA14, PHLDA1, EPM2AIP1, IGSF3, MRPL50, IGFBP1, SLC38A4, FUBP1, SPTLC2, SLC16A7, SON, CMTM5, NDRG2, CXCR2, TNFSF4, PPM1B,
PPM1A, CEBPB, JPT1, CD52, SLC6A2, HIF1A, KIFC2, CLCC1, SDSL, HAP1, SUCNR1, CUBN, CASP12, HMGCS2, TAP1, SLC27A2, UGP2, DPYSL3
